positive regulation of transcription of Notch receptor target
Canis lupus familiaris, Gene Ontology annotations

The activation of transcription of specific genes as a result of Notch signaling, mediated by the Notch intracellular domain.

Identifier: GO:0007221
Parent terms: is a positive regulation of transcription by RNA polymerase II; part of Notch signaling pathway
Aspect: biological process
Evidence codes: IBA biological aspect of ancestor; IEA electronic annotation

Genes annotated directly (4):
- MAML2 (mastermind like transcriptional coactivator 2): involved in, IEA; IBA
- MAML1 (mastermind like transcriptional coactivator 1): involved in, IEA; IBA
- MAML3 (mastermind like transcriptional coactivator 3): involved in, IEA; IBA
- RBPJ (recombination signal binding protein for immunoglobulin kappa J region): involved in, IEA
